positive regulation of neuron differentiation (GO:0045666)
Homo sapiens, miEAA, GO Annotations indirect mature

microRNAs (719):
hsa-let-7b-5p hsa-let-7c-5p hsa-let-7d-5p hsa-let-7e-5p hsa-let-7i-5p hsa-miR-1-3p hsa-miR-101-3p hsa-miR-105-5p hsa-miR-106a-5p hsa-miR-106b-3p hsa-miR-106b-5p hsa-miR-10a-5p hsa-miR-10b-5p hsa-miR-1205 hsa-miR-1207-3p hsa-miR-1207-5p hsa-miR-122-5p hsa-miR-1225-3p hsa-miR-1226-3p hsa-miR-1226-5p hsa-miR-1227-5p hsa-miR-1229-3p hsa-miR-122b-3p hsa-miR-122b-5p hsa-miR-1233-5p
hsa-miR-1236-3p hsa-miR-1237-5p hsa-miR-1238-5p hsa-miR-124-3p hsa-miR-1245a hsa-miR-1247-3p hsa-miR-1247-5p hsa-miR-1249-5p hsa-miR-1252-3p hsa-miR-125a-3p hsa-miR-125a-5p hsa-miR-125b-5p hsa-miR-126-3p hsa-miR-1270 hsa-miR-1271-3p hsa-miR-1273h-5p hsa-miR-1277-5p hsa-miR-128-1-5p hsa-miR-128-2-5p hsa-miR-128-3p hsa-miR-1281 hsa-miR-1286 hsa-miR-129-5p hsa-miR-1291 hsa-miR-1299
hsa-miR-1301-3p hsa-miR-1304-3p hsa-miR-1307-3p hsa-miR-130b-3p hsa-miR-130b-5p hsa-miR-132-3p hsa-miR-1321 hsa-miR-133a-3p hsa-miR-133a-5p hsa-miR-133b hsa-miR-1343-5p hsa-miR-135a-5p hsa-miR-135b-5p hsa-miR-136-3p hsa-miR-138-2-3p hsa-miR-138-5p hsa-miR-140-5p hsa-miR-141-3p hsa-miR-141-5p hsa-miR-142-3p hsa-miR-142-5p hsa-miR-143-5p hsa-miR-144-3p hsa-miR-145-5p hsa-miR-146a-5p
hsa-miR-146b-3p hsa-miR-146b-5p hsa-miR-147a hsa-miR-148b-3p hsa-miR-149-3p hsa-miR-149-5p hsa-miR-150-5p hsa-miR-152-5p hsa-miR-1538 hsa-miR-155-5p hsa-miR-15a-5p hsa-miR-15b-5p hsa-miR-16-5p hsa-miR-17-3p hsa-miR-17-5p hsa-miR-181a-5p hsa-miR-181b-5p hsa-miR-182-3p hsa-miR-1827 hsa-miR-183-5p hsa-miR-185-5p hsa-miR-188-3p hsa-miR-1908-5p hsa-miR-1909-3p hsa-miR-190a-3p
hsa-miR-1910-3p hsa-miR-1914-3p hsa-miR-1914-5p hsa-miR-1915-3p hsa-miR-192-5p hsa-miR-193b-3p hsa-miR-194-3p hsa-miR-195-5p hsa-miR-197-3p hsa-miR-198 hsa-miR-19a-5p hsa-miR-19b-1-5p hsa-miR-19b-2-5p hsa-miR-19b-3p hsa-miR-200a-3p hsa-miR-200b-3p hsa-miR-200b-5p hsa-miR-200c-3p hsa-miR-203a-3p hsa-miR-204-5p hsa-miR-205-5p hsa-miR-2052 hsa-miR-2054 hsa-miR-208a-5p hsa-miR-208b-5p
hsa-miR-20a-5p hsa-miR-20b-5p hsa-miR-21-3p hsa-miR-21-5p hsa-miR-210-3p hsa-miR-211-5p hsa-miR-2110 hsa-miR-2113 hsa-miR-212-3p hsa-miR-212-5p hsa-miR-214-3p hsa-miR-215-5p hsa-miR-218-2-3p hsa-miR-218-5p hsa-miR-221-3p hsa-miR-223-3p hsa-miR-2276-3p hsa-miR-2276-5p hsa-miR-2277-5p hsa-miR-2278 hsa-miR-2355-5p hsa-miR-23a-3p hsa-miR-23b-3p hsa-miR-24-3p hsa-miR-2467-3p
hsa-miR-25-3p hsa-miR-2681-5p hsa-miR-26a-5p hsa-miR-26b-5p hsa-miR-27a-3p hsa-miR-296-3p hsa-miR-296-5p hsa-miR-297 hsa-miR-299-5p hsa-miR-29a-3p hsa-miR-29b-1-5p hsa-miR-29b-3p hsa-miR-29c-3p hsa-miR-302a-3p hsa-miR-302a-5p hsa-miR-302b-3p hsa-miR-302c-3p hsa-miR-302d-3p hsa-miR-302e hsa-miR-30a-5p hsa-miR-30b-3p hsa-miR-30c-5p hsa-miR-31-3p hsa-miR-31-5p hsa-miR-3135a
hsa-miR-3135b hsa-miR-3144-5p hsa-miR-3149 hsa-miR-3150a-3p hsa-miR-3150b-3p hsa-miR-3151-5p hsa-miR-3153 hsa-miR-3160-3p hsa-miR-3161 hsa-miR-3173-5p hsa-miR-3175 hsa-miR-3179 hsa-miR-3180 hsa-miR-3180-3p hsa-miR-3183 hsa-miR-3184-5p hsa-miR-3187-3p hsa-miR-3191-3p hsa-miR-3192-5p hsa-miR-3196 hsa-miR-32-5p hsa-miR-3202 hsa-miR-320a-3p hsa-miR-320c hsa-miR-320e
hsa-miR-324-5p hsa-miR-328-3p hsa-miR-328-5p hsa-miR-329-3p hsa-miR-331-5p hsa-miR-335-5p hsa-miR-339-3p hsa-miR-339-5p hsa-miR-33b-5p hsa-miR-340-5p hsa-miR-342-3p hsa-miR-342-5p hsa-miR-345-3p hsa-miR-34a-5p hsa-miR-34c-5p hsa-miR-3606-3p hsa-miR-3609 hsa-miR-361-3p hsa-miR-3612 hsa-miR-3613-3p hsa-miR-3616-3p hsa-miR-3617-3p hsa-miR-3617-5p hsa-miR-3619-5p hsa-miR-362-3p
hsa-miR-3620-3p hsa-miR-3622b-5p hsa-miR-363-3p hsa-miR-3646 hsa-miR-3652 hsa-miR-3655 hsa-miR-3662 hsa-miR-3665 hsa-miR-367-3p hsa-miR-3678-3p hsa-miR-3679-3p hsa-miR-3689a-3p hsa-miR-3689b-3p hsa-miR-3689c hsa-miR-3689d hsa-miR-3692-5p hsa-miR-372-3p hsa-miR-373-3p hsa-miR-375-3p hsa-miR-376a-5p hsa-miR-377-5p hsa-miR-378a-3p hsa-miR-378b hsa-miR-378c hsa-miR-378d
hsa-miR-378e hsa-miR-378f hsa-miR-378h hsa-miR-378i hsa-miR-383-5p hsa-miR-3924 hsa-miR-3926 hsa-miR-3929 hsa-miR-3934-5p hsa-miR-3936 hsa-miR-3943 hsa-miR-3944-5p hsa-miR-3960 hsa-miR-409-3p hsa-miR-410-3p hsa-miR-421 hsa-miR-422a hsa-miR-423-3p hsa-miR-423-5p hsa-miR-424-5p hsa-miR-4251 hsa-miR-4252 hsa-miR-4255 hsa-miR-4263 hsa-miR-4265
hsa-miR-4267 hsa-miR-4270 hsa-miR-4271 hsa-miR-4279 hsa-miR-4282 hsa-miR-4284 hsa-miR-4286 hsa-miR-4287 hsa-miR-429 hsa-miR-4291 hsa-miR-4296 hsa-miR-4300 hsa-miR-4306 hsa-miR-4307 hsa-miR-4319 hsa-miR-4322 hsa-miR-4323 hsa-miR-4324 hsa-miR-4329 hsa-miR-4422 hsa-miR-4430 hsa-miR-4434 hsa-miR-4435 hsa-miR-4436b-3p hsa-miR-4436b-5p
hsa-miR-4441 hsa-miR-4446-3p hsa-miR-4446-5p hsa-miR-4447 hsa-miR-4455 hsa-miR-4456 hsa-miR-4463 hsa-miR-4467 hsa-miR-4469 hsa-miR-4472 hsa-miR-4475 hsa-miR-4478 hsa-miR-4481 hsa-miR-4485-5p hsa-miR-4487 hsa-miR-4488 hsa-miR-4493 hsa-miR-449a hsa-miR-449b-5p hsa-miR-450a-1-3p hsa-miR-450a-2-3p hsa-miR-4510 hsa-miR-4514 hsa-miR-4516 hsa-miR-4517
hsa-miR-4519 hsa-miR-452-5p hsa-miR-4520-2-3p hsa-miR-4520-3p hsa-miR-4523 hsa-miR-4528 hsa-miR-4529-5p hsa-miR-4530 hsa-miR-4531 hsa-miR-4539 hsa-miR-455-3p hsa-miR-455-5p hsa-miR-4632-5p hsa-miR-4633-3p hsa-miR-4638-3p hsa-miR-4638-5p hsa-miR-4640-5p hsa-miR-4644 hsa-miR-4649-3p hsa-miR-4651 hsa-miR-4652-5p hsa-miR-4659a-3p hsa-miR-4659b-3p hsa-miR-4660 hsa-miR-4664-5p
hsa-miR-4667-5p hsa-miR-4668-5p hsa-miR-4675 hsa-miR-4676-3p hsa-miR-4679 hsa-miR-4683 hsa-miR-4685-3p hsa-miR-4687-3p hsa-miR-4690-3p hsa-miR-4690-5p hsa-miR-4691-5p hsa-miR-4692 hsa-miR-4693-5p hsa-miR-4695-3p hsa-miR-4695-5p hsa-miR-4697-5p hsa-miR-4698 hsa-miR-4699-3p hsa-miR-4700-5p hsa-miR-4701-5p hsa-miR-4706 hsa-miR-4712-3p hsa-miR-4716-3p hsa-miR-4719 hsa-miR-4721
hsa-miR-4722-5p hsa-miR-4723-3p hsa-miR-4723-5p hsa-miR-4725-3p hsa-miR-4725-5p hsa-miR-4726-3p hsa-miR-4726-5p hsa-miR-4728-5p hsa-miR-4731-5p hsa-miR-4732-3p hsa-miR-4733-5p hsa-miR-4739 hsa-miR-4741 hsa-miR-4742-5p hsa-miR-4745-3p hsa-miR-4745-5p hsa-miR-4747-3p hsa-miR-4747-5p hsa-miR-4749-5p hsa-miR-4752 hsa-miR-4753-3p hsa-miR-4753-5p hsa-miR-4756-5p hsa-miR-4760-5p hsa-miR-4762-5p
hsa-miR-4763-3p hsa-miR-4768-3p hsa-miR-4768-5p hsa-miR-4772-3p hsa-miR-4778-3p hsa-miR-4779 hsa-miR-4781-5p hsa-miR-4784 hsa-miR-4786-5p hsa-miR-4793-3p hsa-miR-4796-3p hsa-miR-4799-5p hsa-miR-4802-3p hsa-miR-483-3p hsa-miR-483-5p hsa-miR-484 hsa-miR-485-5p hsa-miR-490-3p hsa-miR-491-5p hsa-miR-494-3p hsa-miR-497-5p hsa-miR-499a-3p hsa-miR-5003-3p hsa-miR-5008-3p hsa-miR-500a-5p
hsa-miR-5010-3p hsa-miR-5011-5p hsa-miR-503-5p hsa-miR-504-3p hsa-miR-504-5p hsa-miR-5047 hsa-miR-505-3p hsa-miR-506-3p hsa-miR-508-5p hsa-miR-5090 hsa-miR-5092 hsa-miR-512-5p hsa-miR-513a-3p hsa-miR-513c-3p hsa-miR-5189-3p hsa-miR-518a-5p hsa-miR-5190 hsa-miR-5192 hsa-miR-5194 hsa-miR-5196-5p hsa-miR-519a-3p hsa-miR-519b-3p hsa-miR-519c-3p hsa-miR-519d-3p hsa-miR-520a-3p
hsa-miR-520b-3p hsa-miR-520c-3p hsa-miR-520d-3p hsa-miR-520e-3p hsa-miR-526b-3p hsa-miR-527 hsa-miR-532-5p hsa-miR-539-5p hsa-miR-541-3p hsa-miR-542-3p hsa-miR-542-5p hsa-miR-544a hsa-miR-548ac hsa-miR-548ae-3p hsa-miR-548ah-3p hsa-miR-548ah-5p hsa-miR-548aj-3p hsa-miR-548am-3p hsa-miR-548aq-3p hsa-miR-548bb-3p hsa-miR-548c-3p hsa-miR-548d-3p hsa-miR-548h-3p hsa-miR-548j-3p hsa-miR-548l
hsa-miR-548n hsa-miR-548s hsa-miR-548x-3p hsa-miR-548z hsa-miR-550a-3-5p hsa-miR-550a-5p hsa-miR-550b-2-5p hsa-miR-555 hsa-miR-558 hsa-miR-5580-5p hsa-miR-5583-3p hsa-miR-5586-5p hsa-miR-5589-3p hsa-miR-5589-5p hsa-miR-5590-3p hsa-miR-5591-5p hsa-miR-561-5p hsa-miR-562 hsa-miR-567 hsa-miR-5685 hsa-miR-5693 hsa-miR-5698 hsa-miR-5703 hsa-miR-573 hsa-miR-574-5p
hsa-miR-576-5p hsa-miR-577 hsa-miR-588 hsa-miR-590-3p hsa-miR-591 hsa-miR-592 hsa-miR-597-3p hsa-miR-597-5p hsa-miR-606 hsa-miR-607 hsa-miR-6071 hsa-miR-608 hsa-miR-6081 hsa-miR-6083 hsa-miR-6086 hsa-miR-6090 hsa-miR-6126 hsa-miR-6127 hsa-miR-6128 hsa-miR-6129 hsa-miR-6130 hsa-miR-6131 hsa-miR-6132 hsa-miR-6133 hsa-miR-6134
hsa-miR-615-3p hsa-miR-6165 hsa-miR-620 hsa-miR-622 hsa-miR-627-3p hsa-miR-629-5p hsa-miR-634 hsa-miR-636 hsa-miR-641 hsa-miR-642a-5p hsa-miR-646 hsa-miR-6499-3p hsa-miR-650 hsa-miR-6500-5p hsa-miR-6501-3p hsa-miR-6507-3p hsa-miR-6508-3p hsa-miR-6509-5p hsa-miR-6511a-5p hsa-miR-6512-3p hsa-miR-6515-5p hsa-miR-652-3p hsa-miR-654-5p hsa-miR-655-3p hsa-miR-663a
hsa-miR-665 hsa-miR-668-5p hsa-miR-670-5p hsa-miR-6716-5p hsa-miR-6720-5p hsa-miR-6722-3p hsa-miR-6726-5p hsa-miR-6731-5p hsa-miR-6733-3p hsa-miR-6733-5p hsa-miR-6734-5p hsa-miR-6735-5p hsa-miR-6737-3p hsa-miR-6737-5p hsa-miR-6738-3p hsa-miR-6738-5p hsa-miR-6739-5p hsa-miR-6741-3p hsa-miR-6742-5p hsa-miR-6747-5p hsa-miR-6749-3p hsa-miR-675-3p hsa-miR-6752-5p hsa-miR-6754-5p hsa-miR-6756-5p
hsa-miR-6759-5p hsa-miR-676-5p hsa-miR-6760-5p hsa-miR-6762-5p hsa-miR-6763-5p hsa-miR-6764-5p hsa-miR-6766-5p hsa-miR-6768-3p hsa-miR-6769a-3p hsa-miR-6769a-5p hsa-miR-6769b-3p hsa-miR-6769b-5p hsa-miR-6775-3p hsa-miR-6775-5p hsa-miR-6777-5p hsa-miR-6778-3p hsa-miR-6778-5p hsa-miR-6779-5p hsa-miR-6780a-5p hsa-miR-6780b-5p hsa-miR-6781-5p hsa-miR-6783-5p hsa-miR-6784-5p hsa-miR-6785-5p hsa-miR-6787-3p
hsa-miR-6787-5p hsa-miR-6792-3p hsa-miR-6794-5p hsa-miR-6795-5p hsa-miR-6796-5p hsa-miR-6797-5p hsa-miR-6799-3p hsa-miR-6799-5p hsa-miR-6800-3p hsa-miR-6800-5p hsa-miR-6803-5p hsa-miR-6805-5p hsa-miR-6808-5p hsa-miR-6809-3p hsa-miR-6810-5p hsa-miR-6812-5p hsa-miR-6816-3p hsa-miR-6816-5p hsa-miR-6817-3p hsa-miR-6818-3p hsa-miR-6818-5p hsa-miR-6819-5p hsa-miR-6820-5p hsa-miR-6825-5p hsa-miR-6827-5p
hsa-miR-6828-3p hsa-miR-6832-3p hsa-miR-6833-3p hsa-miR-6833-5p hsa-miR-6834-5p hsa-miR-6835-3p hsa-miR-6836-5p hsa-miR-6838-5p hsa-miR-6840-3p hsa-miR-6842-5p hsa-miR-6845-5p hsa-miR-6847-5p hsa-miR-6849-3p hsa-miR-6851-3p hsa-miR-6851-5p hsa-miR-6856-5p hsa-miR-6857-5p hsa-miR-6867-5p hsa-miR-6870-3p hsa-miR-6870-5p hsa-miR-6873-3p hsa-miR-6875-3p hsa-miR-6877-5p hsa-miR-6879-5p hsa-miR-6880-3p
hsa-miR-6880-5p hsa-miR-6881-5p hsa-miR-6883-5p hsa-miR-6884-5p hsa-miR-6885-5p hsa-miR-6887-5p hsa-miR-6889-3p hsa-miR-6889-5p hsa-miR-6890-3p hsa-miR-6891-5p hsa-miR-6892-3p hsa-miR-6893-5p hsa-miR-6894-5p hsa-miR-7-5p hsa-miR-708-5p hsa-miR-7106-5p hsa-miR-7110-3p hsa-miR-7110-5p hsa-miR-7111-5p hsa-miR-7154-3p hsa-miR-7155-5p hsa-miR-7157-3p hsa-miR-7159-5p hsa-miR-7160-5p hsa-miR-744-5p
hsa-miR-761 hsa-miR-764 hsa-miR-765 hsa-miR-766-3p hsa-miR-766-5p hsa-miR-769-5p hsa-miR-7703 hsa-miR-7843-5p hsa-miR-7844-5p hsa-miR-7845-5p hsa-miR-7847-3p hsa-miR-7849-3p hsa-miR-7853-5p hsa-miR-7854-3p hsa-miR-7976 hsa-miR-7977 hsa-miR-8061 hsa-miR-8068 hsa-miR-8070 hsa-miR-8072 hsa-miR-8077 hsa-miR-8079 hsa-miR-8085 hsa-miR-8089 hsa-miR-8485
hsa-miR-873-5p hsa-miR-874-3p hsa-miR-875-3p hsa-miR-877-3p hsa-miR-892c-3p hsa-miR-9-3p hsa-miR-9-5p hsa-miR-920 hsa-miR-922 hsa-miR-92a-2-5p hsa-miR-92a-3p hsa-miR-92b-3p hsa-miR-93-3p hsa-miR-93-5p hsa-miR-939-5p hsa-miR-940 hsa-miR-942-3p hsa-miR-942-5p hsa-miR-96-5p
